Organism: Macaca mulatta
Source: Gene Ontology annotations
Aspect: molecular function
Evidence codes: IEA electronic annotation

Genes annotated directly (1):
- NUDT1: enables, IEA

GO term: 2-hydroxy-ATP hydrolase activity
Catalysis of the reaction: 2-hydroxy-ATP + H2O = 2-hydroxy-AMP + H+ + diphosphate.
Identifier: GO:0106377
Parent terms: is a nucleoside triphosphate diphosphatase activity
